# RP11-355O1.11

Organism: Homo sapiens
Source: miEAA, NPInter mature

microRNAs (21):
- hsa-miR-373-3p
- hsa-miR-130a-3p
- hsa-miR-520c-3p
- hsa-miR-106a-3p
- hsa-miR-130b-3p
- hsa-miR-409-5p
- hsa-miR-372-3p
- hsa-miR-302a-3p
- hsa-miR-3666
- hsa-miR-302b-3p
- hsa-miR-301b-3p
- hsa-miR-302d-3p
- hsa-miR-520e-3p
- hsa-miR-520b-3p
- hsa-miR-520d-5p
- hsa-miR-301a-3p
- hsa-miR-520a-5p
- hsa-miR-19b-1-5p
- hsa-miR-4295
- hsa-miR-454-3p
- hsa-miR-302e
